Organism: Homo sapiens
Source: Rat Genome Database disease ontology annotations
Evidence codes: EXP inferred from experiment; IAGP association of genotype and phenotype

Genes annotated directly (1):
- WDR81 (WD repeat domain 81): EXP from CTD; IAGP from ClinVar; IAGP from OMIM; 1 more

Disease: cerebellar ataxia, impaired intellectual development, and dysequilibrium syndrome 2
A cerebellar ataxia, impaired intellectual development, and dysequilibrium syndrome that has material basis in homozygous mutation in the WDR81 gene on chromosome 17p13.3.
Identifier: DOID:0070557
Synonyms: CAMRQ2; CAMRQ syndrome 2; cerebellar ataxia and mental retardation with or without quadrupedal locomotion 2; CEREBELLAR ATAXIA, INTELLECTUAL DISABILITY, AND DYSEQUILIBRIUM SYNDROME 2; cerebellar ataxia, mental retardation, and disequilibrium syndrome 2; cerebellar ataxia, mental retardation, and dysequilibrium syndrome 2
Parent terms: is a cerebellar ataxia, impaired intellectual development, and dysequilibrium syndrome
